Organism: Homo sapiens
Source: Alliance of Genome Resources disease annotations
Further genes annotated only to more specific terms: 365
Evidence codes: IAGP association of genotype and phenotype; IEA electronic annotation

Associated genes (12):
- XRCC1 (X-ray repair cross complementing 1): implicated, IAGP PMID:23534771
- HES4 (hes family bHLH transcription factor 4): implicated via orthology, IEA based on E(spl)mγ-HLH (Dme), dpn (Dme)
- XRCC3 (X-ray repair cross complementing 3): implicated, IAGP PMID:23534771
- NOTCH2NLR (notch 2 N-terminal like R): implicated via orthology, IEA based on N (Dme)
- NOTCH2NLB (notch 2 N-terminal like B): implicated via orthology, IEA based on N (Dme)
- HES1 (hes family bHLH transcription factor 1): implicated via orthology, IEA based on E(spl)mγ-HLH (Dme), dpn (Dme)
- HES2 (hes family bHLH transcription factor 2): implicated via orthology, IEA based on E(spl)m8-HLH (Dme)
- HES3 (hes family bHLH transcription factor 3): implicated via orthology, IEA based on E(spl)mγ-HLH (Dme)
- NOTCH1 (notch receptor 1): implicated via orthology, IEA based on N (Dme)
- SNAI2 (snail family transcriptional repressor 2): implicated via orthology, IEA based on wor (Dme)
- NOTCH3 (notch receptor 3): implicated via orthology, IEA based on N (Dme)
- NOTCH2 (notch receptor 2): implicated via orthology, IEA based on N (Dme)

Disease: central nervous system cancer
A nervous system cancer that is located in the central nervous system.
Identifier: DOID:3620
Synonyms: CNS neoplasm; malignant neoplasm of central nervous system; malignant tumor of CNS
Parent terms: is a nervous system cancer; is a Central Nervous System Neoplasms
Child terms with annotated genes: brain cancer (363); central nervous system sarcoma (1); cranial nerve malignant neoplasm (2); meningioma (21); central nervous system hematologic cancer (4)
